GO term: phosphatidylserine-phosphatidylinositol-4-phosphate exchange activity
Species: Bos taurus
Database: Gene Ontology annotations
Description: Catalysis of the reaction: a 1,2-diacyl-sn-glycero-3-phospho-(1D-myo-inositol 4-phosphate)(out) + a 1,2-diacyl-sn-glycero-3-phospho-L-serine(in) = a 1,2-diacyl-sn-glycero-3-phospho-(1D-myo-inositol 4-phosphate)(in) + a 1,2-diacyl-sn-glycero-3-phospho-L-serine(out). This reaction results in the exchange of phosphatidylserine (PS) for phosphatidylinositol-4-phosphate (PI(4)P) between membranes.
Identifier: GO:0160270
Parent terms: is a phosphatidylserine transfer activity; is a lipid exchange activity
Aspect: molecular function
Evidence codes: IEA electronic annotation

Genes annotated directly (2):
- OSBPL10 (oxysterol binding protein like 10): contributes to, IEA
- OSBPL5 (oxysterol binding protein like 5): contributes to, IEA
